Organism: Mus musculus
Source: miEAA, GO Annotations indirect mature

microRNAs (2):
mmu-miR-342-3p, mmu-miR-541-5p

microRNA set: negative regulation of skeletal muscle satellite cell proliferation (GO:1902723)
